Phenotype: edematous ventral trunk
Species: Xenopus tropicalis
Database: Xenbase phenotype annotations
Description: Abnormal accumulation of fluid in ventral trunk.
Identifier: XPO:0141320
Synonyms: edema in ventral trunk; oedema in ventral trunk

Genes whose perturbation gives this phenotype (17):
- ap2m1 (adaptor related protein complex 2 subunit mu 1): morpholino injection PMID:17112317
- bmp4 (bone morphogenetic protein 4): morpholino injection PMID:17112317
- cdk2ap2 (cyclin-dependent kinase 2 associated protein 2): morpholino injection PMID:17112317
- fsaf1 (40S small subunit processome assembly factor 1): morpholino injection PMID:17112317
- fzd2 (frizzled class receptor 2): morpholino injection PMID:17112317
- hesx1 (HESX homeobox 1): morpholino injection PMID:17112317
- inhbb (inhibin subunit beta B): morpholino injection PMID:17112317
- klf11 (KLF transcription factor 11): morpholino injection PMID:17112317
- ncaph2 (non-SMC condensin II complex subunit H2): morpholino injection PMID:17112317
- reep4 (receptor accessory protein 4): morpholino injection PMID:17112317
- smad1 (SMAD family member 1): morpholino injection PMID:17112317
- tbx6 (T-box 6): morpholino injection PMID:17112317
- tgif1 (TGFB induced factor homeobox 1): morpholino injection PMID:17112317
- trabd2a (TraB domain containing 2A): morpholino injection PMID:22726442
- wnt5b (Wnt family member 5B): morpholino injection PMID:17112317
- wnt8a (Wnt family member 8A): mRNA injection PMID:22726442
- zmynd11 (zinc finger MYND-type containing 11): morpholino injection PMID:17112317
